# G-protein beta/gamma-subunit complex binding

Organism: Candida dubliniensis CD36
Source: Gene Ontology annotations
Aspect: molecular function
Evidence codes: IEA electronic annotation

Binding to a complex of G-protein beta/gamma subunits.

Genes annotated directly (2):
- CAG1 (guanine nucleotide-binding protein subunit alpha): enables, IEA
- GPA2 (guanine nucleotide-binding protein subunit alpha): enables, IEA

Identifier: GO:0031683
Parent terms: is a protein-containing complex binding
